CENP-A containing chromatin
Sus scrofa, Gene Ontology annotations

The specialized chromatin located in the centromeric core region or the entire centromeric region in organisms with point centromeres, which is enriched for CENP-A-containing nucleosomes. This chromatin forms a 3-dimensional structure which provides a platform for kinetochore assembly and microtubule attachment.

Identifier: GO:0061638
Synonyms: centromeric core region chromatin; chromatin containing CENP-A
Parent terms: is a chromatin; part of chromosome, centromeric core domain
Child terms with annotated genes: CENP-A containing nucleosome (2)
Aspect: cellular component
Evidence codes: IEA electronic annotation

Genes annotated directly (1):
- CENPA (centromere protein A): located in, IEA

Further genes annotated to more specific terms (1):
- H2BC11 (H2B clustered histone 11)
